Gene list: GOBP_NEGATIVE_REGULATION_OF_REACTIVE_OXYGEN_SPECIES_BIOSYNTHETIC_PROCESS
Species: Mus musculus
Database: MSigDB 2026.2.Mm, GO biological process
Description: negative regulation of reactive oxygen species biosynthetic process
Exact source: GO:1903427

Members (25):
Abcb7, Abcd1, Abcd2, Adcy10, Car3, Cflar, Ctns, Fyn, Hbp1, Hif1a, Hspd1, Ins1, Ins2, Mfn2, Mpv17l, Ndufa4l2, Ndufc2, Park7, Ppara, Prkn, Ptgr1, Rhoa, Sirt1, Smarca4, Stat3
